# myofibrillar myopathy 1

Organism: Xenopus tropicalis
Source: Alliance of Genome Resources disease annotations
Evidence codes: IEA electronic annotation

A myofibrillar myopathy that has material basis in heterozygous, homozygous, or compound heterozygous mutation in the desmin gene on chromosome 2q35.

Associated genes (2):
- des (desmin, gene 1): implicated via orthology, IEA based on DES (Hsa), Des (Mmu) | marker via orthology, IEA based on DES (Hsa)
- ldb3 (LIM domain binding 3): implicated via orthology, IEA based on Ldb3 (Mmu)

Identifier: DOID:0080092
Synonyms: arrhythmogenic right ventricular cardiomyopathy 7; arrhythmogenic right ventricular dysplasia, familial, 7; ARVC7; ARVD7; autosomal recessive limb-girdle muscular dystrophy due to desmin deficiency; autosomal recessive limb-girdle muscular dystrophy type 2R
Parent terms: is a arrhythmogenic right ventricular cardiomyopathy; is a autosomal dominant disease; is a myofibrillar myopathy; is a autosomal recessive limb-girdle muscular dystrophy
